GMP reductase complex
Sus scrofa, Gene Ontology annotations

An oxidoreductase complex which is capable of GMP reductase activity. It catalyses the irreversible reaction: GMP + 2 H+ + NADPH => IMP + NADP+ + NH4.

Identifier: GO:1902560
Parent terms: is a oxidoreductase complex
Aspect: cellular component
Evidence codes: IEA electronic annotation

Genes annotated directly (2):
- GMPR (guanosine monophosphate reductase): part of, IEA
- GMPR2 (guanosine monophosphate reductase 2): part of, IEA
